CD151
Homo sapiens, miEAA, NPInter precursor

microRNAs (3):
hsa-mir-30c-1, hsa-mir-6838, hsa-mir-107
